Fibroblast, Brain, Medulloblastoma
Mus musculus, CellMarker 2.0

Cell Ontology: CL:0000903
Papers: Enhancing CDK4/6 inhibitor therapy for medulloblastoma using nanoparticle delivery and scRNA-seq-guided combination with sapanisertib. Science advances 2022 (PMID 35080986)
Tissue: Brain
Condition: Medulloblastoma

Marker genes (1):
- Dcn (decorin): experiment (PMID 35080986)
